epidermis morphogenesis (GO:0048730)
Caenorhabditis elegans, WormEnrichr library GO Biological Process AutoRIF Predicted zscore

Set type: genes predicted for the term from their co-expression with genes already linked to it

Genes (200):
F52G3.1, vab-10, cutl-28, blmp-1, unc-33, sym-1, rga-2, wdr-62, slo-1, chd-7, apl-1, aex-3, lrch-1, K09F5.6, plx-2, sax-3, F25F8.1, ZK287.1, apa-2, ddr-1, dlg-1, grdn-1, C11E4.6, dgn-1, Y64G10A.7,
toca-1, chts-1, madd-2, ebax-1, tol-1, jph-1, sma-9, myrf-2, miz-1, cdh-5, ddr-2, jac-1, agr-1, gpb-1, gid-2, unc-83, magi-1, lgl-1, uig-1, zfp-1, cbp-1, unc-44, nsy-4, rrc-1, ptp-1,
klc-2, bam-2, syd-9, T19B10.5, B0198.3, smp-1, din-1, hum-4, dex-1, zfh-2, afd-1, prmn-1, unc-82, ten-1, col-76, noah-1, F11D5.1, spc-1, scd-1, Y67D8C.9, gei-13, gldi-9, grh-1, ldb-1, syg-2,
lron-11, gldi-7, cdh-1, fhod-1, atgp-1, ajm-1, C02B10.3, Y39G10AR.11, ptrn-1, pat-2, atf-2, fmil-1, fln-2, hum-6, fdgt-1, W06H8.6, lin-59, dip-2, acy-3, rga-9, F33G12.6, snf-1, unc-70, B0393.5, dnbp-1,
ltd-1, set-19, ttyh-1, fmi-1, clec-78, mig-6, inx-13, rsf-1, peb-1, K10D3.4, dep-1, frm-3, R03H10.2, magu-4, clc-8, crb-1, hlb-1, gly-6, gogo-1, F46H5.4, noah-2, sup-37, vab-3, T19C4.1, hbl-1,
syd-2, F10G8.8, let-4, ifa-3, tsp-14, Y75B8A.6, F53B3.3, nab-1, W03G11.4, rpm-1, unc-6, rig-3, tag-278, nlr-1, rig-1, cdh-3, deb-1, ttx-1, osg-1, attf-4, unc-5, unc-73, frm-2, rgl-1, F53B3.5,
asd-2, unc-112, ttbk-7, ephx-1, zoo-1, F43B10.1, dys-1, F26F12.3, mig-10, cdh-9, ptr-25, unc-53, egl-30, daf-19, egl-46, F14B8.5, W01C8.5, C34C12.6, eps-8, exc-7, alg-1, frm-5.1, egl-19, F42C5.9, lin-17,
egl-44, sdn-1, zag-1, igcm-1, ncam-1, shn-1, C06B8.7, tmc-2, clc-6, ftt-2, let-526, mig-38, mig-15, F14B4.1, T28D6.4, F47G4.4, jmjd-3.1, ptp-3, efn-2, dre-1, C08G9.2, tln-1, bicd-1, syg-1, inx-5
